# MP_DECREASED_DENDRITIC_CELL_NUMBER

Organism: Mus musculus
Source: MSigDB 2026.2.Mm, Mammalian Phenotype Ontology

reduction in the number of a cells of hematopoietic origin, typically resident in particular tissues, specialized in the uptake, processing, and transport of antigens to lymph nodes for the purpose of stimulating an immune response via T cell activation

Members (76):
- 1700016L21Rik (RIKEN cDNA 1700016L21 gene)
- Aire (autoimmune regulator)
- Arhgef1 (Rho guanine nucleotide exchange factor 1)
- Bach2 (BTB and CNC homology, basic leucine zipper transcription factor 2)
- Batf3 (basic leucine zipper transcription factor, ATF-like 3)
- Bcl11a (BCL11 transcription factor A)
- Camp (cathelicidin antimicrobial peptide)
- Ccl2 (C-C motif chemokine ligand 2)
- Ccr2 (C-C motif chemokine receptor 2)
- Ccr7 (C-C motif chemokine receptor 7)
- Cd207 (CD207 antigen)
- Cd302 (CD302 antigen)
- Ciita (class II transactivator)
- Clec4d (C-type lectin domain family 4, member d)
- Clec4e (C-type lectin domain family 4, member e)
- Col10a1 (collagen, type X, alpha 1)
- Csf1 (colony stimulating factor 1 (macrophage))
- Csf1r (colony stimulating factor 1 receptor)
- Duoxa2 (dual oxidase maturation factor 2)
- F2rl1 (F2R like trypsin receptor 1)
- Fcer1g (Fc receptor, IgE, high affinity I, gamma polypeptide)
- Flt3 (FMS-like tyrosine kinase 3)
- Flt3l (FMS-like tyrosine kinase 3 ligand)
- Fpr2 (formyl peptide receptor 2)
- Gmds (GDP-mannose 4, 6-dehydratase)
- Gpr183 (G protein-coupled receptor 183)
- Hbs1l (Hbs1-like (S. cerevisiae))
- Ighm (immunoglobulin heavy constant mu)
- Ikzf1 (IKAROS family zinc finger 1)
- Il15 (interleukin 15)
- Il2rg (interleukin 2 receptor, gamma chain)
- Il34 (interleukin 34)
- Irf4 (interferon regulatory factor 4)
- Itgam (integrin alpha M)
- Itgax (integrin alpha X)
- Itgb2 (integrin beta 2)
- Itgb6 (integrin beta 6)
- Jak3 (Janus kinase 3)
- Lmbr1l (limb region 1 like)
- Map3k14 (mitogen-activated protein kinase kinase kinase 14)
- Mgl2 (macrophage galactose N-acetyl-galactosamine specific lectin 2)
- Mir142hg (Mir142 host gene (non-protein coding))
- Mmp9 (matrix metallopeptidase 9)
- Mycl (Mycl proto-oncogene, bHLH transcription factor)
- Nfkb1 (nuclear factor of kappa light polypeptide gene enhancer in B cells 1, p105)
- Nfkb2 (nuclear factor of kappa light polypeptide gene enhancer in B cells 2, p49/p100)
- Nlrp10 (NLR family, pyrin domain containing 10)
- Nub1 (negative regulator of ubiquitin-like proteins 1)
- Pclaf (PCNA clamp associated factor)
- Plpp6 (phospholipid phosphatase 6)
- Prkce (protein kinase C, epsilon)
- Relb (Relb proto-oncogene, NFKB subunit)
- Rhobtb1 (Rho-related BTB domain containing 1)
- Runx3 (runt related transcription factor 3)
- Siglech (sialic acid binding Ig-like lectin H)
- Spp1 (secreted phosphoprotein 1)
- Sppl2a (signal peptide peptidase like 2A)
- Stat2 (signal transducer and activator of transcription 2)
- Stk4 (serine/threonine kinase 4)
- Tarm1 (T cell-interacting, activating receptor on myeloid cells 1)
- Tcf3 (transcription factor 3)
- Tgfb1 (transforming growth factor, beta 1)
- Tlr8 (toll-like receptor 8)
- Tmem127 (transmembrane protein 127)
- Tnfsf11 (tumor necrosis factor (ligand) superfamily, member 11)
- Traf6 (TNF receptor-associated factor 6)
- Trappc9 (trafficking protein particle complex 9)
- Trpm4 (transient receptor potential cation channel, subfamily M, member 4)
- Tyk2 (tyrosine kinase 2)
- Uaca (uveal autoantigen with coiled-coil domains and ankyrin repeats)
- Vps13a (vacuolar protein sorting 13A)
- Wdfy4 (WD repeat and FYVE domain containing 4)
- Xcl1 (chemokine (C motif) ligand 1)
- Xcr1 (chemokine (C motif) receptor 1)
- Zbtb46 (zinc finger and BTB domain containing 46)
- Zdhhc2 (zinc finger, DHHC domain containing 2)

Exact source: MP:0008127
